Organism: Homo sapiens
Source: Harmonizome dataset Reactome Pathways
Set type: pathway
Association: protein-pathway associations from curated pathways
Measurement: association by literature curation

Genes (19):
- APOA1 (apolipoprotein A1)
- APOB (apolipoprotein B)
- APOE (apolipoprotein E)
- CALR (calreticulin)
- COL1A1 (collagen type I alpha 1 chain)
- COL1A2 (collagen type I alpha 2 chain)
- COL3A1 (collagen type III alpha 1 chain)
- COL4A1 (collagen type IV alpha 1 chain)
- COL4A2 (collagen type IV alpha 2 chain)
- COLEC11 (collectin subfamily member 11)
- COLEC12 (collectin subfamily member 12)
- FTH1 (ferritin heavy chain 1)
- FTL (ferritin light chain)
- HSP90B1 (heat shock protein 90 beta family member 1)
- MARCO (macrophage receptor with collagenous structure)
- MASP1 (MBL associated serine protease 1)
- MSR1 (macrophage scavenger receptor 1)
- SCARA5 (scavenger receptor class A member 5)
- SCGB3A2 (secretoglobin family 3A member 2)

Gene set: Scavenging by Class A Receptors
Link: http://www.reactome.org/PathwayBrowser/#/R-HSA-3000480
